MMP9 (Homo sapiens): relations recorded in MSigDB transcription factor motif sets

MMP9 has its expression controlled by BACH2; ETS2; GCM1; JUN [PMID 16554298, 19371443, 20392257, 27829220]; MAFG; NFE2; NFE2L1; REL; RELA; RUNX1; SPI1.